Organism: Canis lupus familiaris
Source: Gene Ontology annotations
Aspect: biological process
Evidence codes: IBA biological aspect of ancestor; IEA electronic annotation

Genes annotated directly (3):
- CDC25A (cell division cycle 25A): involved in, IBA; IEA
- CDC25B (cell division cycle 25B): involved in, IEA
- CDC25C (cell division cycle 25C): involved in, IBA; IEA

GO term: positive regulation of G2/MI transition of meiotic cell cycle
Any signaling pathway that activates or increases the activity of a cell cycle cyclin-dependent protein kinase to modulate the switch from G2 phase to MI phase of the meiotic cell cycle.
Identifier: GO:0110032
Parent terms: is a regulation of G2/MI transition of meiotic cell cycle; is a positive regulation of meiotic cell cycle phase transition; is a positive regulation of cell cycle G2/M phase transition
Regulates: positively regulates G2/MI transition of meiotic cell cycle
